postsynaptic specialization of symmetric synapse
Homo sapiens, SynGO

GO term: GO:0099629

Annotated genes (3):
- IQSEC3 (IQ motif and Sec7 domain ArfGEF 3): PMID 21198641 (intacttissue, em, confocal, antibody); PMID 21198641 (intacttissue, em, antibody)
- SEPTIN11 (septin 11): PMID 19380581 (intacttissue, cultneuron, em, confocal, generic, antibody)
- IGSF9B (immunoglobulin superfamily member 9B): PMID 23751499 (intacttissue, cultneuron, confocal, wb, generic, antibody)
